GO term: pyrimidine ribonucleotide salvage
Species: Homo sapiens
Database: Gene Ontology annotations
Description: The pathway by which pyrimidine bases or pyrimidine ribonucleosides from pyrimidine nucleotide breakdown are converted back to pyrimidine ribonucleotides. The salvage pathway is important where there is no de novo pyrimidine nucleotide biosynthesis.
Identifier: GO:0010138
Parent terms: is a pyrimidine ribonucleotide biosynthetic process; is a pyrimidine nucleotide salvage
Child terms with annotated genes: UMP salvage (6); CTP salvage (3)
Aspect: biological process
Evidence codes: IDA direct assay

Genes annotated directly (1):
- NME6 (NME/NM23 nucleoside diphosphate kinase 6): involved in, IDA PMID:37439264

Further genes annotated to more specific terms (6):
UCK1, CDA, UPP1, UPP2, UCK2, UCKL1
